Organism: Homo sapiens
Source: Enrichr library Rare Diseases AutoRIF Gene Lists
Set type: genes associated with a disease
Resource: https://amp.pharm.mssm.edu/geneshot/

Genes (103):
- TWIST1 (twist family bHLH transcription factor 1)
- CRP (C-reactive protein)
- IL6 (interleukin 6)
- CCND1 (cyclin D1)
- NPS (neuropeptide S)
- KY (kyphoscoliosis peptidase)
- BID (BH3 interacting domain death agonist)
- SRC (SRC proto-oncogene, non-receptor tyrosine kinase)
- EGFR (epidermal growth factor receptor)
- NOTCH1 (notch receptor 1)
- VEGFA (vascular endothelial growth factor A)
- ANG (angiogenin)
- YAP1 (Yes1 associated transcriptional regulator)
- BIRC5 (baculoviral IAP repeat containing 5)
- NANOG (Nanog homeobox)
- CCK (cholecystokinin)
- STAT3 (signal transducer and activator of transcription 3)
- NFE2L2 (NFE2 like bZIP transcription factor 2)
- CDH1 (cadherin 1)
- MUC1 (mucin 1, cell surface associated)
- CDKN2A (cyclin dependent kinase inhibitor 2A)
- VIP (vasoactive intestinal peptide)
- AXL (AXL receptor tyrosine kinase)
- BCL2 (BCL2 apoptosis regulator)
- MOK (MOK protein kinase)
- PTEN (phosphatase and tensin homolog)
- ABCB1 (ATP binding cassette subfamily B member 1)
- CEACAM5 (CEA cell adhesion molecule 5)
- TP53 (tumor protein p53)
- SMAD2 (SMAD family member 2)
- TTF1 (transcription termination factor 1)
- RET (ret proto-oncogene)
- KIT (KIT proto-oncogene, receptor tyrosine kinase)
- ABCG2 (ATP binding cassette subfamily G member 2 (JR blood group))
- PCNA (proliferating cell nuclear antigen)
- ARC (activity regulated cytoskeleton associated protein)
- IGF1R (insulin like growth factor 1 receptor)
- FGFR1 (fibroblast growth factor receptor 1)
- CDK2 (cyclin dependent kinase 2)
- ATM (ATM serine/threonine kinase)
- CASP3 (caspase 3)
- MMP2 (matrix metallopeptidase 2)
- BAD (BCL2 associated agonist of cell death)
- MOS (MOS proto-oncogene, serine/threonine kinase)
- CD274 (CD274 molecule)
- TF (transferrin)
- CCNB1 (cyclin B1)
- TERT (telomerase reverse transcriptase)
- E2F1 (E2F transcription factor 1)
- MTOR (mechanistic target of rapamycin kinase)
- TLE5 (TLE family member 5, transcriptional modulator)
- HGF (hepatocyte growth factor)
- FOXP3 (forkhead box P3)
- JAK2 (Janus kinase 2)
- ROS1 (ROS proto-oncogene 1, receptor tyrosine kinase)
- KIF5B (kinesin family member 5B)
- KRAS (KRas proto-oncogene, GTPase)
- POLE (DNA polymerase epsilon, catalytic subunit)
- RHO (rhodopsin)
- MMP9 (matrix metallopeptidase 9)
- CDKN1A (cyclin dependent kinase inhibitor 1A)
- ERCC1 (ERCC excision repair 1, endonuclease non-catalytic subunit)
- CD4 (CD4 molecule)
- EZH2 (enhancer of zeste 2 polycomb repressive complex 2 subunit)
- PDCD1 (programmed cell death 1)
- MDM2 (MDM2 proto-oncogene)
- CTLA4 (cytotoxic T-lymphocyte associated protein 4)
- ZEB1 (zinc finger E-box binding homeobox 1)
- ERBB2 (erb-b2 receptor tyrosine kinase 2)
- MYC (MYC proto-oncogene, bHLH transcription factor)
- REN (renin)
- EML4 (EMAP like 4)
- TNF (tumor necrosis factor)
- APC (APC regulator of Wnt signaling pathway)
- CD44 (CD44 molecule (IN blood group))
- EGF (epidermal growth factor)
- CASP8 (caspase 8)
- BRCA1 (BRCA1 DNA repair associated)
- GAN (gigaxonin)
- PTGS2 (prostaglandin-endoperoxide synthase 2)
- EPCAM (epithelial cell adhesion molecule)
- RB1 (RB transcriptional corepressor 1)
- CD68 (CD68 molecule)
- MMUT (methylmalonyl-CoA mutase)
- STK11 (serine/threonine kinase 11)
- AKT1 (AKT serine/threonine kinase 1)
- CHIA (chitinase acidic)
- BAX (BCL2 associated X, apoptosis regulator)
- CXCR4 (C-X-C motif chemokine receptor 4)
- SIRT1 (sirtuin 1)
- PIK3CA (phosphatidylinositol-4,5-bisphosphate 3-kinase catalytic subunit alpha)
- TGFB1 (transforming growth factor beta 1)
- GEM (GTP binding protein overexpressed in skeletal muscle)
- ALK (ALK receptor tyrosine kinase)
- BCR (BCR activator of RhoGEF and GTPase)
- HP (haptoglobin)
- BRAF (B-Raf proto-oncogene, serine/threonine kinase)
- NRAS (NRAS proto-oncogene, GTPase)
- KEAP1 (kelch like ECH associated protein 1)
- RECK (reversion inducing cysteine rich protein with kazal motifs)
- NODAL (nodal growth differentiation factor)
- SOX2 (SRY-box transcription factor 2)
- CDK4 (cyclin dependent kinase 4)

Gene list: Non-small cell lung cancer
